# extracellular vesicle

Organism: Xenopus laevis
Source: Gene Ontology annotations
Aspect: cellular component
Evidence codes: IEA electronic annotation; ISS sequence or structural similarity

Any vesicle that is part of the extracellular region.

Genes annotated directly (3):
- phospho1.S (phosphatase, orphan 1 S homeolog): located in, IEA
- has2.S (hyaluronan synthase 2 S homeolog): located in, ISS
- phospho1.L (phosphatase, orphan 1 L homeolog): located in, IEA

Further genes annotated to more specific terms (8):
- cd9.S (CD9 protein S homeolog)
- fgf9.S (fibroblast growth factor 9 S homeolog)
- fkbp1a.L (FKBP prolyl isomerase 1A L homeolog)
- fzd4.S (frizzled class receptor 4 S homeolog)
- nsun2.S (NOP2/Sun RNA methyltransferase 2 S homeolog)
- pdcd6ip.L (programmed cell death 6 interacting protein L homeolog)
- rbmx.S (RNA binding motif protein X-linked S homeolog)
- ybx1.L (Y-box binding protein 1 L homeolog)

Identifier: GO:1903561
Parent terms: is a vesicle; is a extracellular membrane-bounded organelle
Child terms with annotated genes: extracellular exosome (8)
